# Dopamine beta-Hydroxylase Deficiency

Organism: Homo sapiens
Source: SMPDB, Enrichment Map gene sets

Genes (16):
ADH1A, ALDH3A1, AOC1, COMT, DBH, DCT, DDC, FAH, GOT1, GSTZ1, HAAO, HGD, MAOA, MIF, PNMT, TYR

Identifier: SMP0000498
